# H2A-H2B histone complex chaperone activity

Organism: Homo sapiens
Source: Gene Ontology annotations
Aspect: molecular function
Evidence codes: IDA direct assay; IMP mutant phenotype

A histone chaperone that carries a H2A-H2B histone complex.

Genes annotated directly (2):
- HIRIP3 (HIRA interacting protein 3): enables, IDA PMID:38334665; IMP PMID:38334665
- SUPT16H (SPT16 homolog, facilitates chromatin remodeling subunit): enables, IDA PMID:12934006

Identifier: GO:0000511
Synonyms: H2A-H2B histone carrier activity
Parent terms: is a histone chaperone activity
